negative regulation of secretion by cell
Danio rerio, Gene Ontology annotations

Any process that stops, prevents or reduces the frequency, rate or extent of secretion by cell.

Identifier: GO:1903531
Synonyms: down regulation of cellular secretion; down regulation of secretion by cell; down-regulation of cellular secretion; down-regulation of secretion by cell; downregulation of cellular secretion; downregulation of secretion by cell
Parent terms: is a negative regulation of cellular process; is a negative regulation of secretion; is a regulation of secretion by cell
Regulates: negatively regulates secretion by cell
Child terms with annotated genes: negative regulation of catecholamine secretion (3); negative regulation of exocytosis (5); negative regulation of hormone secretion (1); negative regulation of protein secretion (3)
Aspect: biological process
Evidence codes: IEA electronic annotation

Genes annotated directly (2):
- syt11a (synaptotagmin XIa): involved in, IEA
- syt11b (synaptotagmin XIb): involved in, IEA

Further genes annotated to more specific terms (10):
- adra2a (adrenoceptor alpha 2A)
- adra2c (adrenoceptor alpha 2C)
- cbarpb (CACN subunit beta associated regulatory protein b)
- chga (chromogranin A)
- il1rapl1a (interleukin 1 receptor accessory protein like 1a)
- il1rapl1b (interleukin 1 receptor accessory protein like 1b)
- rap1ab (RAP1A, member of RAS oncogene family b)
- rap1b (RAP1B, member of RAS oncogene family)
- rhbdf1a (rhomboid 5 homolog 1a (Drosophila))
- rhbdf1b (rhomboid 5 homolog 1b (Drosophila))
